Gene set: abdominal aorta
Species: Homo sapiens
Database: Harmonizome dataset TISSUES Text-mining Tissue Protein Expression Evidence Scores
Description: Abdominal part of aorta: the distal part of the descending aorta, which is the continuation of the thoracic part and gives rise to the inferior phrenic, lumbar, median sacral, superior and inferior mesenteric, middle suprarenal, renal, and testicular or ovarian arteries, and celiac trunk. (BRENDA Tissue and Enzyme Source Ontology, BTO_0002976)
Set type: tissue
Association: protein-tissue associations from automated text-mining of biomedical literature
Measurement: association by text-mining

Genes (210):
AAAS, APOE, REN, ACE, NOS3, MMP9, SOD2, MMP2, LDLR, CRP, NPPA, SMUG1, AGTR1, EDN1, ALB, VWF, CAT, VCAM1, CCL2, APOB, HBA1, HBA2, PCNA, INS, CTH,
ICAM1, CHURC1, LOX, F3, DNAH8, COG2, MGAM, PLAT, PGRMC1, F8, ARL4C, TIMP1, ADM, PLG, MGP, TNF, FBN1, TSN, MPO, GPX5, GPX4, COL3A1, IL6, GPX1, PRUNE2,
PGF, IL1B, VASN, TGFB1, PIK3C2A, KNG1, MMP1, CD68, ELN, MYH6, SLC7A4, PSRC1, SERPINC1, CALCA, LARGE1, FGF2, MFAP2, PTGIR, PTGS1, PDE9A, AHSG, TIMP2, CMA1, MLX, F2,
DNTT, TDRD6, KLK7, FNTA, PI15, AGT, CASP3, PTH, FGF23, APOA1, LPL, AOC2, DCP1A, NEDD8, ATP2A2, FGD1, DECR1, CS, BAK1, PROS1, MTHFR, CD34, ANG, OLR1, NF1,
PDLIM1, CC2D1A, GATM, NOTCH1, MMP13, PTGS2, RAB28, NLRP12, APBB1, ACE2, CD4, NPY, DEFB105B, PLAU, MRGPRD, CKLF, NAA10, HMGCR, CCN2, PPARG, PRAMEF20, KLHL21, PON1, NPPC, LEP,
CNOT2, LVRN, LARGE2, MMP3, APOA5, PDGFB, UTS2, AKT1, CCDC27, SMAD3, CTSD, IGF1, ADRA1D, CELA3B, NPPB, MMP23B, SMTN, PLA2G1B, CTSS, PLN, PLEKHN1, SRRM1, CELSR2, HSPA4, COX5B,
ALPG, ALPL, HAND1, ALPP, PRRC2A, KMT2A, CLK1, MB, LACTB, GUCY2C, KLK15, ITGA8, BCS1L, NPR1, POMC, TAC1, ID1, BGLAP, ESAM, DENND2B, SH3PXD2B, SPARCL1, SELP, AVP, TNNT2,
PXDN, CDKN3, CRCP, PDCL2, F13B, PDPN, FBXL20, RDH11, FN1, CTHRC1, MMP14, PTCH1, DUOX2, CHN2, ARRB2, CCDC34, DUOX1, OXA1L, PRKCD, NOX4, FPR3, TAS1R1, KLF2, CTF1, CXCL8,
RD3, LCAT, ANXA7, GOT1, AOC3, ANXA5, CDH5, AURKC, LYVE1, SMAD7
